Organism: Homo sapiens
Source: Enrichr library Orphanet Augmented 2021
Set type: genes associated with a disease
Resource: http://www.orphadata.org/

Genes (101):
COL4A1, SEMA4C, SIX5, SHC2, ECE1, COL6A1, LRP5, ZNF205, BTBD2, OBSL1, IGFBP4, ADGRA2, CDC42EP1, NIBAN2, NLGN2, DVL1, SH3GL1, AP2A1, LOXL1, LAMB2, ARVCF, ULK1, AGRN, SORBS3, LRRC75B,
HYAL2, CUL7, ARFGAP1, SELENON, MTSS2, GPSM1, SNX33, RAB11FIP3, MEGF6, DOCK6, TMEM184B, CRIP2, ADAMTS7, RRBP1, EPHB4, CACNA1H, P3H3, EPHA2, SCAP, PLXND1, TSC2, ZNF358, PLXNB1, RBPMS, POFUT2,
TAGLN, TPM2, TSPAN9, VASN, MFGE8, SERPINH1, COL6A2, NUCB1, BCAM, DGCR2, VWA1, PKD1, GPC1, TAOK2, MXRA8, FAM234A, PRKCSH, NRBP2, BOK, ZNF512B, LAMA5, COL18A1, SYDE1, DMPK, HSPG2,
DAPK3, ERBB2, MMP15, SLC12A4, ERF, CNOT12, PTOV1, CEP170B, SCAF1, MRC2, EFEMP2, LZTS2, TEAD2, ZC3H7B, SCRIB, SLC2A4RG, SCARF2, NECTIN2, LRP3, FAM20C, INTS1, ARHGEF17, SKI, FBLN2, SEMA6C,
GLIS2

Set: Knobloch syndrome ORPHA:1571
